# icosanoid biosynthetic process

Organism: Homo sapiens
Source: Harmonizome dataset GO Biological Process Annotations 2015
Set type: biological process

The chemical reactions and pathways resulting in the formation of icosanoids, any of a group of C20 polyunsaturated fatty acids. (Gene Ontology, GO_0046456)

Genes (37):
- LTA4H (leukotriene A4 hydrolase)
- GGT5 (gamma-glutamyltransferase 5)
- ALOX5 (arachidonate 5-lipoxygenase)
- GGT1 (gamma-glutamyltransferase 1)
- PNPLA8 (patatin like domain 8, phospholipase A2)
- ALOX12 (arachidonate 12-lipoxygenase, 12S type)
- ALOX5AP (arachidonate 5-lipoxygenase activating protein)
- EDN1 (endothelin 1)
- PLA2G1B (phospholipase A2 group IB)
- GGT6 (gamma-glutamyltransferase 6)
- PTGES3 (prostaglandin E synthase 3)
- LTC4S (leukotriene C4 synthase)
- GGTLC1 (gamma-glutamyltransferase light chain 1)
- SYK (spleen associated tyrosine kinase)
- MIF (macrophage migration inhibitory factor)
- PLA2G4F (phospholipase A2 group IVF)
- PTGES (prostaglandin E synthase)
- MGST2 (microsomal glutathione S-transferase 2)
- PTGS1 (prostaglandin-endoperoxide synthase 1)
- PRG3 (proteoglycan 3, pro eosinophil major basic protein 2)
- RNPEPL1 (arginyl aminopeptidase like 1)
- PTGDS (prostaglandin D2 synthase)
- GGTLC2 (gamma-glutamyltransferase light chain 2)
- PRXL2B (peroxiredoxin like 2B)
- AOPEP (aminopeptidase O (putative))
- GGT7 (gamma-glutamyltransferase 7)
- RNPEP (arginyl aminopeptidase)
- PTGES2 (prostaglandin E synthase 2)
- EDN2 (endothelin 2)
- PLA2G5 (phospholipase A2 group V)
- PTGS2 (prostaglandin-endoperoxide synthase 2)
- FCER1A (Fc epsilon receptor Ia)
- PTGIS (prostaglandin I2 synthase)
- ALOX15 (arachidonate 15-lipoxygenase)
- FADS1 (fatty acid desaturase 1)
- PLA2G4A (phospholipase A2 group IVA)
- CD74 (CD74 molecule)

Link: http://amigo.geneontology.org/amigo/term/GO:0046456
